GO term: G protein-coupled receptor heterodimeric complex
Species: Homo sapiens
Database: Gene Ontology annotations
Description: A protein complex that contains two G protein-coupled receptors (GPCRs) of different subtypes. Formation of a GPCR heterodimer may alter the functional property of the GPCR.
Identifier: GO:0038039
Synonyms: G-protein coupled receptor heterodimer; G-protein coupled receptor heterodimeric complex; GPCR heterodimer
Parent terms: is a G protein-coupled receptor dimeric complex
Aspect: cellular component
Evidence codes: IBA biological aspect of ancestor; IEA electronic annotation; IPI physical interaction

Genes annotated directly (3):
- GABBR1 (gamma-aminobutyric acid type B receptor subunit 1): part of, IPI with GABBR2 PMID:9872316; IBA; IEA
- GABBR2 (gamma-aminobutyric acid type B receptor subunit 2): part of, IPI with GABBR1 PMID:9872316; IBA; IEA
- GPR156 (G protein-coupled receptor 156): part of, IBA
